GO term: isocitrate metabolic process
Species: Canis lupus familiaris
Database: Gene Ontology annotations
Description: The chemical reactions and pathways involving isocitrate, the anion of isocitric acid, 1-hydroxy-1,2,3-propanetricarboxylic acid. Isocitrate is an important intermediate in the TCA cycle and the glycoxylate cycle.
Identifier: GO:0006102
Synonyms: isocitrate metabolism
Parent terms: is a tricarboxylic acid metabolic process; is a secondary alcohol metabolic process
Aspect: biological process
Evidence codes: IBA biological aspect of ancestor; IEA electronic annotation

Genes annotated directly (2):
- IDH2 (isocitrate dehydrogenase (NADP(+)) 2): involved in, IEA; IBA
- IDH1 (isocitrate dehydrogenase (NADP(+)) 1): involved in, IEA; IBA

Genes annotated directly: involved in, IBA; IEA (5):
- A0A8I3PJX4
- A0A8I3PM89
- IDH3A (isocitrate dehydrogenase (NAD(+)) 3 catalytic subunit alpha)
- IDH3B (isocitrate dehydrogenase (NAD(+)) 3 non-catalytic subunit beta)
- IDH3G (isocitrate dehydrogenase (NAD(+)) 3 non-catalytic subunit gamma)
